Transmembrane protein: seven transmembrane receptor: srn
Caenorhabditis elegans, WormCat

Genes (1):
- srn-1 (G protein-coupled receptor)
